RNF170
Homo sapiens, Enrichr library BioPlex 2017

Set type: proteins that physically interact with the named protein or belong to its complex
Resource: http://bioplex.hms.harvard.edu/

Genes (13):
LPAR1, PDE3B, ATP13A2, TYW1, RETREG3, RDH14, P2RY12, ASPHD2, ERLIN2, ABCB10, TMBIM6, ERLIN1, ST7L
